MP_ABNORMAL_IGG_LEVEL
Mus musculus, MSigDB 2026.2.Mm, Mammalian Phenotype Ontology

deviation from the normal levels of immunoglobulin class G level

Exact source: MP:0020174

Members (379):
Il2ra, Tyk2, Gpr132, Foxp3, Il17f, Rfx5, Trip10, Trex1, Esr1, Pip4k2c, Bmal1, Spta1, Gabpb2, Il4, Ccl28, C9orf72, Sash3, Rasgrp1, Sdc1, Smc6, Pparg, Ccr7, Prkcd, Tnfsf13, Il6st,
Scarf1, Cd59a, Ifih1, Zc3h12a, Cd83, Vav1, Tank, Tnfrsf1a, Spns2, Sema4b, Hoxc4, Rcan1, Bst1, Ash1l, Mir155, Cd4, Rftn1, Rif1, Rnf168, Dusp4, Dock2, Blnk, C1qtnf3, Cd1d1, Prkcq,
Tnfsf13b, Klra8, Ptprc, Mavs, Retnlb, Hrh1, Mybl1, Stk4, Zfp574, Ighm, Fnip1, Il15, Cd40, Slfn2, Nipal3, Pigr, Grk6, Def6, Cd79a, Ifngr1, Cyld, Pvr, Chrna4, Cacnb4, Tnfsf15,
Mgat5b, Nfat5, Chrna7, Pitx3, Il5ra, Jchain, Bank1, Skap2, Cd84, Myd88, Lama2, Sh3bp2, Metrnl, Il13ra1, Il10ra, Ccr1, Cxcl10, Zap70, Prkdc, Ripk2, Ly86, Zscan10, Cd8b1, Avpr1a, Lig4,
Clec4a2, Hdac6, Rnf8, Rela, Traf3, Ccr4, Cd28, Rc3h1, Rassf5, Lta, Pycard, Nhej1, Rag2, Il21, Tnfrsf13b, Lgals2, Tnf, Bcl3, Gadd45a, Cd86, Cd19, Fpr2, Sfn, Pik3c2a, Clec4d,
Lgals3, Cmah, Cd36, Sh2d3c, Card11, Ung, Dlk1, Fas, Il2, Itpkb, B2m, Zeb1, Dll1, Msh2, Polb, Irf4, Pik3ap1, Ruvbl2, Pou2af1, Cabin1, Aicda, Ikzf1, Il10, Traf5, Pik3cd,
Ccr2, Arid3a, B3gnt5, Efs, Sppl2a, Rbm4, Fcmr, Tirap, Fcrla, Itfg2, Rnf128, Pdcd1lg2, Cd81, Itgb2, Btla, Tnfrsf21, Ch25h, Ltb, Nfe2l2, Mmp25, Pttg1, Cd40lg, C1qtnf6, Hax1, Ifit2,
Ltbr, Lcp2, Dusp22, Fasl, Dhrs4, Ccr6, Ctss, Fyn, Ptgs2, Fcrlb, Efhd2, Inpp5d, Man2a1, Pax5, Bach2, Nfkbia, Cd207, Ikzf3, Cd274, Rgs13, Ifnar2, Rac2, Ciita, Hells, Btk,
Lmbr1l, Siglecg, Lyn, Mysm1, Mir150, Cxcl9, Cd37, Cd79b, Bhlhe40, Rasgrp3, Fam210b, Gnai2, Il13, Hsd17b14, Ggta1, Jak3, Gcnt3, Nos2, Tnfrsf13c, Rcc1l, Timd4, Stat1, Ercc6l2, Atf3, Map3k8,
Syk, Rorc, Cd180, Nod2, Ccr5, Jak1, Samsn1, Nedd4, Fli1, Cd209a, Flg, Pkn1, Atm, Pdcd1, Ppia, Il6, Abcb1a, Npy1r, Rel, Nfkb1, Tmem234, Lax1, Lck, H2ax, Arhgef1,
Tnip1, Irf2, Nlrp6, Ccl2, Dapp1, Malt1, Tcirg1, Nfkbie, Cd22, Il4ra, Nfatc2, Tarm1, Itgb3, Pou2f2, Pomt1, Sytl1, H2-Oa, Dck, Il2rb, Map3k14, Birc3, Prkd2, Mark2, Ighg1, Dok3,
Ptpn22, Tnfaip8l2, Igll1, Lat, Fgl2, Tnfrsf9, Fcgr1, Fcgr2b, Cyp19a1, Xbp1, Cebpb, Traf3ip2, Cdh17, Adcy9, Igha, Copg1, Clec4e, H2-Ab1, Nfatc1, Lair1, Map4k3, Pld4, Dbnl, Nfkbid, Ighg2c,
Dock8, Icosl, Nudcd3, Pstpip2, AA467197, Mtor, Gpr15lg, Rag1, Il2rg, Batf, Polq, Hrh4, Tlr8, Tbc1d10c, Mbl1, Atp11c, Crtc1, Ro60, Rsad2, Cr2, Fcgrt, Unc93b1, Icos, C3ar1, Trp53bp1,
Akap13, Tnfsf10, Sh2b2, Gba1, Hr, Bcl6, Nlrp10, Il13ra2, Il23a, Niban3, Ticam1, Sh2d1a, Tlr7, Chrnb2, Sharpin, Fcer1g, Hsd17b11, Tradd, Prkcb, Gapt, Galnt1, Map4k5, Spib, Ighd, Bcl2l11,
Uxs1, Selp, Glt8d2, Nfil3, Fcer2a, Tyrobp, Nfkb2, Il17a, Lrrc8a, Retnla, Arhgef4, Bcl10, Vav2, Btn2a2, Adgrg3, Ftx, Ptpn6, Nup98, Rragc, Cxcr4, Il21r, Gimap5, Cdkn1a, Il25, Stat6,
Zc3h12c, Cd69, Cd209b, Ifng
